# chloride channel complex

Organism: Rattus norvegicus
Source: Gene Ontology annotations
Aspect: cellular component
Evidence codes: IBA biological aspect of ancestor; IEA electronic annotation; ISO sequence orthology

An ion channel complex through which chloride ions pass.

Genes annotated directly (3):
- Ano6 (anoctamin 6): part of, IEA; ISO
- Clcn7 (Cl-/H+ antiporter 7): part of, IBA; IEA; ISO
- Gabra4 (gamma-aminobutyric acid type A receptor subunit alpha 4): part of, IEA; ISO

Genes annotated directly: part of, ISO (5):
- Ostm1 (osteoclastogenesis associated transmembrane protein 1)
- Best2 (bestrophin 2)
- Best1 (bestrophin 1)
- Gabrg2 (gamma-aminobutyric acid type A receptor subunit gamma 2)
- Gabrb3 (gamma-aminobutyric acid type A receptor subunit beta 3)

Further genes annotated to more specific terms (3):
Glra3 Glrb Glra1

Identifier: GO:0034707
Parent terms: is a monoatomic ion channel complex
Child terms with annotated genes: glycine-gated chloride channel complex (3)
